inflammatory myofibroblastic tumor
Saccharomyces cerevisiae S288C, Alliance of Genome Resources disease annotations

A mesenchymal cell neoplasm that has material basis in myofibroblastic cells admixed with inflammatory cells.

Identifier: DOID:0050905
Synonyms: myofibroblastic tumor
Parent terms: is a mesenchymal cell neoplasm
Evidence codes: IEA electronic annotation

Associated genes (1):
- NUP2 (nucleoporin NUP2): implicated via orthology, IEA based on RANBP2 (Hsa)
